HP_EPISODIC_HYPERTENSION
Homo sapiens, MSigDB 2026.2.Hs, Human Phenotype Ontology

Episodic hypertension

Exact source: HP:0000875

Members (6):
KIF1B LBX1 MAX RET TMEM127 VHL
